Organism: Homo sapiens
Source: DisGeNET, all sources
Class: Pathologic Function

Score 0.3 or more (9):
ADRB1, AGT, COL3A1, IGF2R, TGFB1, SIRT4, ACE2, FNDC5, MIR125B2

Score 0.1 to 0.3 (11):
CCN2, ACE, UTS2R, CCL2, UTS2, ACTN2, SP110, MYL3, PDGFRA, VCL, LDB3

Disease: Endomyocardial Fibrosis
UMLS: C0553980
